Organism: Homo sapiens
Source: Harmonizome dataset Pathway Commons Protein-Protein Interactions
Set type: interacting protein
Association: protein-protein associations from low-throughput or high-throughput protein-protein interaction data
Measurement: association by data aggregation

Genes (222):
XRN1 MRPS22 POLE IGF2BP2 MYO9A ALDH1B1 PPP6C NDUFS3 LRPPRC IPO7 PSMD2 GCN1 CCT3 MYC UBE3C PLK1 ALDH18A1 DIMT1 HNRNPA0 COPG2 IDH3G IQGAP3 DNAJB6 HADHB DYNC1H1
SMC4 RFC2 U2SURP H2BC13 ACTL6A DDX52 PSMB4 CCT8 DDX3X RPN1 CHD4 EP400 ATP2A2 SMARCA5 DNAJA3 CHTF18 PLOD3 SQSTM1 PSMB5 ERCC3 BCR HSPH1 RPP30 HACL2 GCDH
EFTUD2 PSMC1 EIF3I MAX KPNA2 PSMC4 SARS1 FBXW7 POLR2A MYO9B HNRNPF ARHGEF2 PSMB3 NOP56 XRCC6 PSME4 EIF4ENIF1 ATP1A1 MYO5C SPTLC1 CCT4 XPO1 AKAP8L RPN2 H3C2
C1QBP SLC25A11 OAT DDX1 IRS4 DDX20 PRPF6 PTPN14 TOP1 RFC5 LMNA SQOR SHOC2 MOGS UBR2 NONO HSPB1 ARL1 TOP2A IQGAP2 PSMC3 POLR2B YWHAQ HUWE1 NUP133
SNRNP200 MSH3 MCM7 COPG1 FBL PSMA4 SMARCC1 PPT1 HDAC2 ACOT8 RFC3 CSE1L MSH6 TUBG1 TMPO KPNB1 PPP1CA IDH3A MRPS34 XRCC5 HSP90AB1 SKP1 SUCLG1 PSMC2 GTF2I
SLC25A1 IPO4 HELLS ASS1 HNRNPK DNAJA2 TUBA4A PSMA5 SSR4 IGF2BP1 DHX15 TCP1 NUP153 LONP1 AKAP8 TRMT1L KPNA4 NDUFA8 AASS PSMA7 HSPD1 ATP5MF MMS19 GTF3C2 MYBBP1A
TRIM28 ARF4 PRKDC ELP1 NDUFS2 SEC61A1 IDH3B ABCB7 PSMA1 MSH2 PSMD3 TRRAP PSMD4 EIF4A1 NUCLEOLIN PCBP1 FBXW8 TTC27 RAF1 TUBGCP2 GTF3C4 P4HA1 RUVBL2 SLC25A12 NEK9
RUVBL1 SLC25A13 NDUFS1 YWHAB GTF3C1 WDR77 GTF3C3 ATP5F1C PSMA3 CCT5 YWHAE NRF1 XPO5 MARS1 HDAC1 IPO9 RNGTT CCT2 ZNF121 SMC2 CCN1 ZNF281 FANCD2 CEPT1 ETFA
IRAK1 PSMC6 RANBP2 CCT6A PELO RNH1 POLD1 HIGD1A IPO13 CDK1 NDUFA5 MAPKAP1 GANAB EEF1G EIF3E PSMB1 XPOT SLIT2 PSMA2 DPM1 PTGES2 AURKB

Gene set: GSG2
germ cell associated 2 (haspin).  (NCBI Entrez Gene Database, 83903)
Link: http://www.ncbi.nlm.nih.gov/gene/83903
